# endoplasmic reticulum lumen

Organism: Macaca mulatta
Source: Gene Ontology annotations
Aspect: cellular component
Evidence codes: IBA biological aspect of ancestor; IEA electronic annotation

The volume enclosed by the membranes of the endoplasmic reticulum.

Genes annotated directly (6):
- CCDC134 (coiled-coil domain containing 134): is active in, IBA; IEA
- EOGT (EGF domain specific O-linked N-acetylglucosamine transferase): is active in, IBA
- P4HB (prolyl 4-hydroxylase subunit beta): located in, IEA | is active in, IEA
- SELENOM (selenoprotein M): is active in, IBA
- SUMF1 (sulfatase modifying factor 1): located in, IEA | is active in, IEA
- TOR4A (torsin family 4 member A): is active in, IBA

Genes annotated directly: located in, IEA (83):
ARSD, ARSF, ARSH, ARSL, CALR, CALR3, CD4, COL11A1, COL11A2, COL12A1, COL14A1, COL15A1, COL16A1, COL17A1, COL18A1, COL19A1, COL1A1, COL1A2, COL21A1, COL22A1, COL24A1, COL27A1, COL2A1, COL3A1, COL4A1,
COL4A2, COL4A3, COL4A4, COL4A5, COL4A6, COL5A1, COL5A2, COL5A3, COL9A1, COLGALT1, CYP2W1, DNAJB11, DNAJC3, EDEM2, EDEM3, EEF1E1, ERP27, ERP29, ERP44, F6PXT8, F9, FLT3, GPX7, GPX8, H6PD,
HSP90B1, HYOU1, IL12B, JMJD8, LOC114669852, MANF, MARCO, MZB1, P4HA1, P4HA2, P4HA3, PDIA2, PDIA3, PDIA4, PDIA6, POGLUT1, POGLUT2, PPIB, RCN1, RCN2, RCN3, RNASET2, SERPINH1, SIL1, SLC27A2,
SUMF2, TMEM43, TOR1A, TXNDC12, TXNDC16, TXNDC5, UGGT1, UGGT2

Genes annotated directly: located in, IEA | is active in, IBA (6):
- DNAJC10 (DnaJ heat shock protein family (Hsp40) member C10)
- ERLEC1 (endoplasmic reticulum lectin 1)
- OS9 (OS9 endoplasmic reticulum lectin)
- TOR1B (torsin family 1 member B)
- TOR2A (torsin family 2 member A)
- TOR3A (torsin family 3 member A)

Genes annotated directly: is active in, IEA (8):
- BLOC1S6 (biogenesis of lysosomal organelles complex 1 subunit 6)
- ERO1B (endoplasmic reticulum oxidoreductase 1 beta)
- GGCX (gamma-glutamyl carboxylase)
- PTGIS (prostaglandin I2 synthase)
- PTGS1 (prostaglandin-endoperoxide synthase 1)
- PTGS2 (prostaglandin-endoperoxide synthase 2)
- TBXAS1 (thromboxane A synthase 1)
- UGT1A1 (UDP glucuronosyltransferase 1 family, polypeptide A1)

Genes annotated directly: is active in, IBA | located in, IEA (9):
HSPA5 FOXRED2 DNAJB9 F7FG46 ERAP2 CLN6 RDH5 SELENOF C15H9orf78

Further genes annotated to more specific terms (8):
SYVN1, SEL1L, CALU, SRL, CLU, CASQ2, CASQ1, LRPAP1

Identifier: GO:0005788
Synonyms: cisternal lumen; endoplasmic reticulum cisterna; ER cisterna; ER lumen
Parent terms: is a intracellular organelle lumen; part of endoplasmic reticulum
Child terms with annotated genes: sarcoplasmic reticulum lumen (6); luminal surveillance complex (3); rough endoplasmic reticulum lumen (1); perinuclear endoplasmic reticulum lumen (1)
